GO0030432 peristalsis
Homo sapiens, miEAA, miRWalk GO mature

microRNAs (6):
hsa-miR-128-3p, hsa-miR-148b-3p, hsa-miR-21-5p, hsa-miR-26b-5p, hsa-miR-504-5p, hsa-miR-7-5p
